endocytosis (GO:0006897)
Caenorhabditis elegans, WormEnrichr library GO Biological Process 2018

Set type: genes annotated to a Gene Ontology biological process

Genes (55):
- alfa-1 (ALS/FTD Associated gene homolog)
- apa-2 (AP-2 complex subunit alpha)
- apb-1 (AP complex subunit beta)
- B0280.2 (uncharacterized protein)
- C28A5.6 (Protein kinase domain-containing protein)
- C31C9.6 (WH1 domain-containing protein)
- cdc-42 (Cell division control protein 42 homolog)
- chc-1 (putative clathrin heavy chain 1)
- chw-1 (CHp/Wrch Rho-like protein homolog)
- crp-1 (Cdc-42 Related Protein)
- csnk-1 (Casein kinase I gamma)
- ctns-1 (Cystinosin homolog)
- cup-16 (uncharacterized protein)
- cup-2 (Derlin-1)
- cup-4 (Acetylcholine receptor-like protein cup-4)
- dab-1 (PID domain-containing protein)
- dnj-25 (J domain-containing protein)
- dpy-23 (AP-2 complex subunit mu)
- dyn-1 (Dynamin)
- E04F6.4 (PLD phosphodiesterase domain-containing protein)
- eea-1 (FYVE-type domain-containing protein)
- F22H10.1 (non-specific serine/threonine protein kinase)
- kin-20 (Casein kinase I isoform delta)
- lgc-26 (Acetylcholine receptor-like protein cup-4)
- mca-3 (Calcium-transporting ATPase)
- mib-1 (RING-type domain-containing protein)
- mig-2 (Ras-related C3 botulinum toxin substrate 1;Signal recognition particle protein)
- mtm-6 (Phosphatidylinositol-3,5-bisphosphate 3-phosphatase MTMR6;phosphatidylinositol-3,5-bisphosphate 3-phosphatase)
- mtm-9 (Myotubularin-related protein 9)
- ocrl-1 (Rho-GAP domain-containing protein)
- ppt-1 (Palmitoyl-protein thioesterase 1)
- prde-1 (piRNA biogenesis factor prde-1)
- ptr-18 (Patched-related protein 18)
- ptr-23 (SSD domain-containing protein)
- ptr-4 (SSD domain-containing protein)
- rab-11.1 (Ras-related protein rab-11.1)
- rab-5 (small monomeric GTPase)
- rabs-5 (FYVE-type domain-containing protein)
- rme-4 (UDENN domain-containing protein)
- rme-6 (Receptor-mediated endocytosis protein 6)
- rme-8 (J domain-containing protein)
- snx-1 (PX domain-containing protein)
- soap-1 (HEAT repeat-containing protein 5B)
- tat-1 (Phospholipid-transporting ATPase tat-1)
- tat-5 (Phospholipid-transporting ATPase;putative phospholipid-transporting ATPase tat-5)
- tat-6 (Phospholipid-transporting ATPase)
- unc-11 (Phosphatidylinositol-binding clathrin assembly protein unc-11)
- vps-34 (Phosphatidylinositol 3-kinase catalytic subunit type 3)
- vps-45 (Vacuolar protein sorting-associated protein 45)
- wdfy-2 (WD repeat and FYVE domain-containing protein 2)
- wip-1 (WH2 domain-containing protein)
- wsp-1 (CRIB domain-containing protein)
- Y51A2D.13 (PLD phosphodiesterase domain-containing protein)
- Y71H2AM.12 (Ras-related protein Rab-18)
- ZC373.3 (non-specific serine/threonine protein kinase)
